Signature: Ovarian_Manderson02_24genes
Species: Homo sapiens
Database: GeneSigDB
Description: Table 2.   A List of ESTs That Were Found to be Differentially Expressed Based on Their Range of Numeric Expression Value and At Least a Threefold Difference in Expression Between NOV-31 and Any EOC Cell Line  a Numeric expression values before standardization and the reliability score for each expression value were generated by the Affymetrix GeneChip software based on hybridization signals for probe sets representing each EST. 
Tissue: Ovarian
Study organism: Human
Platform: affy_Hu6800
Source paper: PMID 11779836, Table21

Genes (24):
- ARF4 (ARF GTPase 4)
- DLG1 (discs large MAGUK scaffold protein 1)
- DRD3 (dopamine receptor D3)
- EIF1B (eukaryotic translation initiation factor 1B)
- FLNB (filamin B)
- GNAI2 (G protein subunit alpha i2)
- GYG1 (glycogenin 1)
- HES1 (hes family bHLH transcription factor 1)
- IMPDH2 (inosine monophosphate dehydrogenase 2)
- MANF (mesencephalic astrocyte derived neurotrophic factor)
- MYLK (myosin light chain kinase)
- NDUFB7 (NADH:ubiquinone oxidoreductase subunit B7)
- NR1D2 (nuclear receptor subfamily 1 group D member 2)
- PROS1 (protein S)
- QARS
- RFTN1 (raftlin, lipid raft linker 1)
- RPN1 (ribophorin I)
- SETD5 (SET domain containing 5)
- TFRC (transferrin receptor)
- TKT (transketolase)
- TNNC1 (troponin C1, slow skeletal and cardiac type)
- TRA2B (transformer 2 beta homolog)
- UQCRC1 (ubiquinol-cytochrome c reductase core protein 1)
- VIPR1 (vasoactive intestinal peptide receptor 1)
